Gene-disease associations from all sources, text mining included, DisGeNET
Organism: Homo sapiens

Irregular tarsal ossification: EIF2AK3
Irregular, rachitic-like metaphyses: CYP27B1, TRPV4, CYP2R1
Irregularity of vertebral bodies: COG1, COG4
Irregularly spaced teeth: COL5A1, GJB2, SOX11
Irreversible pulpitis: CALCA, COX8A, EPHA7, TNF, VEGFA
Irritable heart: SLC6A2
Irritant contact dermatitis due to incontinence: PPP1R2C
Irritated basal cell papilloma: BCL2, IMP3
Irvine-Gass Syndrome: NDP, VEGFA
Ischemic enteritis: COX2, PTGER4, PTGS2, MTCO2P12
Ischemic fasciitis: CDKN2A, H3P10
Ischemic foot: SLC9A6
Ischemic hepatitis: GPT
Ischemic maculopathy: VEGFA
Ischemic myocardial dysfunction: TNF
Ischemic nephropathy: CD40, TNF
Ischemic peripheral neuropathy: VEGFA
Ischemic priapism: LOX
Ischemic vascular dementia: ACHE, GRIA2, PEBP1, SUCLA2
Islet Cell Adenoma: RPS15, IGF2
Islet cell adenomatosis: MAFA
Isobutyryl-CoA dehydrogenase deficiency: ACAD8, ACADSB, AUH
Isochromosomy Yp: SETMAR, PEG10, RTL1
Isolated Growth Hormone Deficiency, Type IB: GH1, GHRHR, GHRH
Isolated Growth Hormone Deficiency, Type II: GH1, CSHL1, POU1F1
Isolated aortic stenosis: MMP1, TIMP1, TIMP2
Isolated asymptomatic elevation of creatine phosphokinase: CAV3
Isolated atrial amyloid: NPPA
Isolated blepharospasm: THAP1, OPN4
Isolated bone marrow mastocytosis: KIT
Isolated cervical dystonia: ATM
Isolated cryptophthalmos: FREM2
Isolated cystinuria: AGXT, SLC3A1, SLC7A13
Isolated focal cortical dysplasia: TSC1
Isolated hyperchlorhidrosis: CA12
Isolated hypoplasia of the right ventricle: BMP2, FGF10, FGFR2, HAND1, HAND2
Isomerism of atrial appendages: ACVR2B, CFC1, CFC1B
Isomerism of atrial appendages with asplenia or polysplenia: ACVR2B, CFC1, CFC1B
Isoniazid resistant tuberculosis: MT1JP, NCAPG2
Isosexual precocious puberty: LRP5, KISS1R, AMH, CYP2B6, CYP19A1
